Organism: Homo sapiens
Source: miEAA, miRTarBase mature

microRNAs (111):
hsa-miR-103a-3p, hsa-miR-7156-3p, hsa-miR-6825-5p, hsa-miR-5089-3p, hsa-miR-4685-5p, hsa-miR-6851-5p, hsa-miR-7854-3p, hsa-miR-500b-3p, hsa-miR-6784-3p, hsa-miR-6795-5p, hsa-miR-6764-5p, hsa-miR-545-3p, hsa-miR-140-3p, hsa-miR-4495, hsa-miR-454-3p, hsa-miR-6838-5p, hsa-miR-6721-5p, hsa-miR-6086, hsa-miR-1238-5p, hsa-miR-4744, hsa-miR-130a-3p, hsa-miR-548az-5p, hsa-miR-4481, hsa-miR-200b-5p, hsa-miR-548ai,
hsa-miR-15b-5p, hsa-miR-548ag, hsa-miR-3666, hsa-miR-6891-5p, hsa-miR-6735-5p, hsa-miR-1224-3p, hsa-miR-6862-3p, hsa-miR-1276, hsa-miR-301a-3p, hsa-miR-331-3p, hsa-miR-4648, hsa-miR-92b-5p, hsa-miR-4509, hsa-miR-6879-5p, hsa-miR-4524a-5p, hsa-miR-200a-5p, hsa-miR-4745-5p, hsa-miR-4295, hsa-miR-670-3p, hsa-miR-107, hsa-miR-215-5p, hsa-miR-4632-5p, hsa-miR-548az-3p, hsa-miR-5003-3p, hsa-miR-646,
hsa-miR-548f-3p, hsa-miR-576-5p, hsa-miR-3173-3p, hsa-miR-561-3p, hsa-miR-15a-5p, hsa-miR-3679-3p, hsa-miR-548a-3p, hsa-miR-5047, hsa-miR-195-5p, hsa-miR-570-5p, hsa-miR-548m, hsa-miR-503-5p, hsa-miR-193b-3p, hsa-miR-4660, hsa-miR-6799-5p, hsa-miR-615-3p, hsa-miR-1915-3p, hsa-miR-548e-3p, hsa-miR-130b-3p, hsa-miR-548t-5p, hsa-miR-1277-5p, hsa-miR-4524b-5p, hsa-miR-6798-5p, hsa-miR-424-5p, hsa-miR-548ar-3p,
hsa-miR-16-5p, hsa-miR-200b-3p, hsa-miR-429, hsa-miR-1260b, hsa-miR-4286, hsa-miR-7843-5p, hsa-miR-6887-5p, hsa-miR-519c-3p, hsa-miR-548ba, hsa-miR-3163, hsa-miR-192-5p, hsa-miR-519a-3p, hsa-miR-4480, hsa-miR-301b-3p, hsa-miR-219b-3p, hsa-miR-377-5p, hsa-miR-3689d, hsa-miR-1301-3p, hsa-miR-548c-3p, hsa-miR-4758-5p, hsa-miR-142-3p, hsa-miR-148a-5p, hsa-miR-4436b-3p, hsa-miR-2355-5p, hsa-miR-548n,
hsa-miR-497-5p, hsa-miR-219a-2-3p, hsa-miR-6837-5p, hsa-miR-138-1-3p, hsa-miR-3168, hsa-miR-200c-3p, hsa-miR-1265, hsa-miR-583, hsa-miR-519b-3p, hsa-miR-4680-3p, hsa-miR-5582-3p

microRNA set: CDCA4
